Organism: Mus musculus
Source: Alliance of Genome Resources disease annotations
Evidence codes: IEA electronic annotation

Associated genes (1):
- Sptan1 (spectrin alpha, non-erythrocytic 1): implicated via orthology, IEA based on SPTAN1 (Hsa)

Disease: developmental and epileptic encephalopathy 5
A developmental and epileptic encephalopathy characterized by global developmental delay and onset in the first months of life of tonic seizures or infantile spasms that has material basis in heterozygous mutation in the SPTAN1 gene on chromosome 9q34.
Identifier: DOID:0080438
Synonyms: DEE5; early infantile epileptic encephalopathy 5; EIEE5
Parent terms: is a early infantile epileptic encephalopathy; is a autosomal dominant disease; is a developmental and epileptic encephalopathy
